Transcription factor: HESX1 (HESX homeobox 1)
Species: Homo sapiens
Database: ChEA3, GTEx co-expression library
Content: the 300 genes whose expression follows the factor's most closely across GTEx samples

Co-expressed genes (300):
RAD54B, BRCA2, STAT1, PPAT, SLX4IP, TMEM277P, CD70, MIR155HG, LINC00449, TAF1A-AS1, STX18-AS1, RUMY4, CSTF3-DT, PURPL, LACTB2-AS1, PGBD4, ALG10B, ZCCHC7, PAICS, TIPIN, ZNF724, RUMY2, PIK3CD-AS2, C4orf46, IRF4,
MIR3142HG, TYMS, CHEK1, CD80, LINC00158, RFC3, LINC00471, ALG10, EBI3, IFI44L, ATAD5, XXYLT1-AS2, MND1, MCM2, LINC01694, SLAMF1, EME1, ANKRD33B, PI4K2B, WDHD1, HMSD, LINC02539, FANCB, BTLA, FCER2,
XRCC2, MCOLN2, HELLS, AHRR, CENPH, BFSP2, TNFRSF13B, IFNA2, LINC01307, LINC01056, POLH, ZNF318, OAS2, TTC41P, CBX3, SNRPE, C5orf34, LINC01572, TLR7, GSDME, RUMY1, FBXO22, CLEC17A, CLECL1, BORA,
BRIP1, RAD51AP1, LY75, E2F7, FDXACB1, TEX9, USP18, ORC6, TNFSF11, ANGPTL6, ZNF850, LTA, FAM111B, LNCTAM34A, LGALS14, PAX5, IFIH1, ESCO2, HMHB1, PMAIP1, ZRANB2-DT, TMA16, PCNA, MTDH, AICDA,
SMC2, ZNF695, EED, IL23R, EML2-AS1, NEK6, NOC3L, EDEM1, RBM26-AS1, RSPRY1, DEPDC1B, TTF2, POLQ, DTL, MIR34AHG, SET, DEPDC4, INTS2, ZMAT3, PIF1, PPIL3, KIAA1586, STIL, GCSAM, SASS6,
POU2AF1, NUSAP1, GUSBP5, BUB1, POT1, MIR3681HG, POP1, MDM2, SLAMF7, IKZF2, SGO1, KCNQ5-IT1, ABCE1, TRIM61, TCEA1, ZNF878, PLEKHG7, TRMT10A, RAN, LINC00996, CCT8, CD40, SLC16A1-AS1, DSCC1, MTFR2,
WDR75, MAD2L1, TNFSF9, TPI1P2, SLC9A7, ZNF26, DUS4L, WDR89, SEMA7A, CD226, FIRRE, CPOX, NEUROG2, EXO1, NPM1, STAM-DT, RAD50, DLGAP4-AS1, IGF2BP3, MMS22L, GLYATL1B, MGAT2, KNTC1, ANAPC1, AGPAT5,
RFX3-DT, WNT10A, CENPK, TNFRSF17, LINC01732, ITGA4, ERI2, GPR15, TLK1, RALY-AS1, GINS2, EXOSC9, HMMR, SUZ12, LINC01749, ZGRF1, EIF2AK2, NCAPG, CDK6, RTTN, DNAJC9-AS1, MKI67, CCDC18, CLNK, APELA,
NCAPD2, RPL22L1, ZNF717, PCLAF, MIR5195, BUB1B, TMSB4X, NRAS, MASTL, KIF14, FBXO5, BUB3, PRPF40A, P2RY10, VASH2, ZNF215, NDC1, KLHL7-DT, CDC23, MIS18A, HEATR1, VRK1, PLK4, IL4I1, RPA3,
CDC37L1-DT, LINC01684, TAS2R31, OR2G6, CCDC138, NUP37, CYP7B1, CHAMP1, TRIAP1, STAP1, GINS4, RMI2, KIF20B, RFC5, PUS10, ERMARD, CCDC26, CD48, GTF2H3, OAS3, DCLRE1A, BLNK, ERCC8, ZNF84, TCL1A,
ELAC1, HAUS6, CENPE, PRIM1, MTERF1, GEMIN2, TNF, CENPM, ZFP69B, GSTCD, BRCA1, CENPA, NEIL3, EDRF1-AS1, ZNF292, ITGB3BP, TAF1A, LINC01058, GEMIN6, FANCI, ZC3H12C, GEN1, ZNF492, ZNF625, LINC01393,
TMPO, KIF18A, ASCC3, ZNF257, LINC01258, NAT10, WDR36, NUP62, POLE2, TMEM209, INTS7, ZWINT, SCARNA9, SNRPD1, OFCC1, B3GNT2, HASPIN, TNFRSF8, UBR5, ZAR1L, ZNF280C, CCR8, CDK1, FEN1, SHMT2
